microRNA set: regulation of insulin-like growth factor receptor signaling pathway (GO:0043567)
Species: Mus musculus
Database: miEAA, GO Annotations indirect mature

microRNAs (15):
mmu-miR-19b-3p, mmu-miR-342-3p, mmu-miR-24-3p, mmu-miR-344d-3p, mmu-miR-340-5p, mmu-miR-541-5p, mmu-miR-466l-3p, mmu-miR-377-3p, mmu-miR-410-3p, mmu-miR-34b-5p, mmu-miR-149-5p, mmu-miR-15a-5p, mmu-miR-143-3p, mmu-miR-344e-3p, mmu-miR-136-5p
